regulation of nitric-oxide synthase activity
Rattus norvegicus, Gene Ontology annotations

Any process that modulates the activity of the enzyme nitric-oxide synthase.

Identifier: GO:0050999
Synonyms: nitric-oxide synthase regulator; NOS regulator; regulation of NOS activity
Parent terms: is a regulation of oxidoreductase activity
Child terms with annotated genes: positive regulation of nitric-oxide synthase activity (1)
Aspect: biological process
Evidence codes: ISS sequence or structural similarity

Genes annotated directly (1):
- Lep (leptin): involved in, ISS

Further genes annotated to more specific terms (1):
- Esr1 (estrogen receptor 1)
